Guide to Pharmacology Chemical Ligands of Receptors
Organism: Homo sapiens
Source: Harmonizome
Chemical ligand-receptor interactions curated by experts

## UDP-glucuronic acid
Genes: P2RY14

## maltotriose-[125I][Tyr3 Thr8]octreotide
Genes: SSTR2

## [125I]Tyr10-CST14
Genes: SSTR1, SSTR2, SSTR3, SSTR4, SSTR5

## (3R)-4-{[6-(4-fluorophenyl)-4-(propan-2-yl)-3-azatricyclo[9.4.0.0^{2 7}]pentadeca-1(15) 2(7) 3 5 11 13-hexaen-5-yl]methyl phosphonato}-3-hydroxybutanoate
Genes: HMGCR

## [Ile5 Trp23]PTHrP-(5-36) (human)
Genes: PTH2R

## [3H]apafant
Genes: PTAFR

## [3H]SR49059
Genes: AVPR1A

## methyl p-hydroxybenzoate
Genes: TRPA1

## UDP-galactose
Genes: GPR17, P2RY14

## [125I]U-II (human)
Genes: UTS2R

## [125I][Tyr5 DAla6 NMeLeu7 Pro9-NEt]GnRH
Genes: GNRHR

## {2-[3-(decyloxy)phenyl]-1-hydroxy-1-phosphonoethyl}phosphonic acid
Genes: GGPS1

## d[Cha4]AVP
Genes: AVPR1A, AVPR1B, AVPR2, OXTR

## [3H]d[Cha4]AVP
Genes: AVPR1B

## [11C]MMTP
Genes: GRM1

## [3H]XAC
Genes: ADORA2A

## PTHrP-(1-20)/TIP-(23-39) (human)
Genes: PTH1R

## [14C]alanine
Genes: SLC38A1, SLC38A2, SLC38A4

## [14C]GlySar
Genes: SLC15A1, SLC15A2

## [125I]CXCL7
Genes: CXCR2

## [18F]FP-TZTP
Genes: CHRM2

## 2-[4-(5-bromothiophen-2-yl)phenyl]-4-methyl-octahydro-2H-1 4-benzoxazin-2-ol
Genes: FDFT1

## [125I]cathepsin G (human)
Genes: FPR1

## Co2+
Genes: NALCN

## [14C]glycine
Genes: SLC38A4

## [3H]naltrindole
Genes: OPRD1

## [3H]CI977
Genes: OPRK1

## [3H]LY334370
Genes: HTR1F

## d(CH2)5[Tyr(Me)2 Thr4 Phe(3125I 4N3)-NH29]OVT
Genes: AVPR1A, OXTR

## [3H]SR 121463A
Genes: AVPR2

